inward rectifier potassium channel activity
Xenopus laevis, Gene Ontology annotations

Enables the transmembrane transfer of a potassium ion by an inwardly-rectifying voltage-gated channel. An inwardly rectifying current-voltage relation is one where at any given driving force the inward flow of K+ ions exceeds the outward flow for the opposite driving force. The inward-rectification is due to a voltage-dependent block of the channel pore by a specific ligand or ligands, and as a result the macroscopic conductance depends on the difference between membrane voltage and the K+ equilibrium potential rather than on membrane voltage itself.

Identifier: GO:0005242
Synonyms: Kir channel activity
Parent terms: is a voltage-gated potassium channel activity; is a ligand-gated monoatomic cation channel activity
Child terms with annotated genes: ATP-activated inward rectifier potassium channel activity (4); G-protein activated inward rectifier potassium channel activity (3)
Aspect: molecular function
Evidence codes: IEA electronic annotation

Genes annotated directly: enables, IEA (27):
- kcnh3.L (potassium channel, voltage gated eag related subfamily H, member 3 L homeolog)
- kcnj1.L (potassium inwardly rectifying channel subfamily J member 1 L homeolog)
- kcnj1.S (potassium inwardly rectifying channel subfamily J member 1 S homeolog)
- kcnj10.L (potassium inwardly rectifying channel subfamily J member 10 L homeolog)
- kcnj10.S (potassium inwardly rectifying channel subfamily J member 10 S homeolog)
- kcnj11.L (potassium inwardly rectifying channel subfamily J member 11 L homeolog)
- kcnj11.S (potassium inwardly rectifying channel subfamily J member 11 S homeolog)
- kcnj12.L (potassium inwardly rectifying channel subfamily J member 12 L homeolog)
- kcnj12.S (potassium inwardly rectifying channel subfamily J member 12 S homeolog)
- kcnj13.S (potassium inwardly rectifying channel subfamily J member 13 S homeolog)
- kcnj14.L (potassium inwardly rectifying channel subfamily J member 14 L homeolog)
- kcnj14.S (potassium inwardly rectifying channel subfamily J member 14 S homeolog)
- kcnj15.L (potassium inwardly rectifying channel subfamily J member 15 L homeolog)
- kcnj15.S (potassium inwardly rectifying channel subfamily J member 15 S homeolog)
- kcnj16.L (potassium inwardly rectifying channel subfamily J member 16 L homeolog)
- kcnj16.S (potassium inwardly rectifying channel subfamily J member 16 S homeolog)
- kcnj2.L (potassium inwardly rectifying channel subfamily J member 2 L homeolog)
- kcnj2.S (potassium inwardly rectifying channel subfamily J member 2 S homeolog)
- kcnj21.L (potassium inwardly rectifying channel subfamily J member 21 L homeolog)
- kcnj21.S (potassium inwardly rectifying channel subfamily J member 21 S homeolog)
- kcnj22.L (potassium inwardly rectifying channel subfamily J member 22 L homeolog)
- kcnj3.S (potassium inwardly rectifying channel subfamily J member 3 S homeolog)
- kcnj5.L (potassium inwardly rectifying channel subfamily J member 5 L homeolog)
- kcnj5.S (potassium inwardly rectifying channel subfamily J member 5 S homeolog)
- kcnj8.L (potassium inwardly rectifying channel subfamily J member 8 L homeolog)
- kcnj8.S (potassium inwardly rectifying channel subfamily J member 8 S homeolog)
- kcnj9.L (potassium inwardly rectifying channel subfamily J member 9 L homeolog)
